Relations of Homo sapiens DERL3 in curated interaction databases, through Pathway Commons

DERL3 interacts with AMFR (BioGRID) [PMID 18216283]; EHHADH (IntAct/BioGRID) [PMID 32296183]; ERN1 (BioGRID) [PMID 19135427]; GAD2 (IntAct/BioGRID) [PMID 32296183]; GNLY (IntAct/BioGRID) [PMID 32296183]; GPR101 (IntAct/BioGRID) [PMID 32296183]; IL27RA (IntAct/BioGRID) [PMID 32296183]; MELTF (HPRD) [PMID 16449191]; NDRG4 (IntAct/BioGRID) [PMID 32296183]; PSCA (BioGRID) [PMID 32296183]; RTP4 (IntAct/BioGRID) [PMID 32296183]; SDCBP (IntAct/BioGRID) [PMID 32296183]; SEC61A1 (BioGRID) [PMID 29743537]; SERPINA1 (BioGRID/HPRD) [PMID 16449193, 26565908]; SLC13A4 (IntAct/BioGRID) [PMID 32296183]; SRP54 (BioGRID) [PMID 26565908]; STATH (IntAct/BioGRID) [PMID 32296183]; SYT16 (IntAct/BioGRID) [PMID 32296183]; TEX29 (IntAct/BioGRID) [PMID 32296183]; TMEM179B (IntAct/BioGRID) [PMID 32296183]; TMEM31 (BioGRID) [PMID 32296183]; TMEM92 (IntAct/BioGRID) [PMID 32296183]; TTR (BioGRID) [PMID 26565908]; TUBA8 (BioGRID) [PMID 32296183]; UBE2J1 (BioGRID) [PMID 20435896].
DERL3 interacts with ULBP2 (IntAct/BioGRID) [PMID 32296183].